# N-acetylglucosaminyl-proteoglycan 4-beta-glucuronosyltransferase activity

Organism: Xenopus tropicalis
Source: Gene Ontology annotations
Aspect: molecular function
Evidence codes: IEA electronic annotation

Catalysis of the reaction: 3-O-{alpha-D-GlcNAc-[(1->4)-beta-D-GlcA-(1->4)-alpha-D-GlcNAc](n)-(1->4)-beta-D-GlcA-(1->3)-beta-D-Gal-(1->3)-beta-D-Gal-(1->4)-beta-D-Xyl}-L-seryl-[protein] + UDP-alpha-D-glucuronate = 3-O-{[(1->4)-beta-D-GlcA-(1->4)-alpha-D-GlcNAc](n+1)-(1->4)-beta-D-GlcA-(1->3)-beta-D-Gal-(1->3)-beta-D-Gal-(1->4)-beta-D-Xyl}-L-seryl-[protein] + H+ + UDP.

Genes annotated directly (1):
- ext1 (exostosin glycosyltransferase 1): enables, IEA

Identifier: GO:0050509
Synonyms: N-acetylglucosaminyl-proteoglycan 4-b-glucuronosyltransferase activity
Parent terms: is a glucuronosyltransferase activity
